GPR137B (Homo sapiens): relations recorded in MSigDB transcription factor motif sets

GPR137B has its expression controlled by ETV4; FOXF2; FOXO4; GABPA; GABPB2; LEF1; MAZ; RUNX1; SPI1.